Organism: Xenopus laevis
Source: Gene Ontology annotations
Aspect: molecular function
Evidence codes: IEA electronic annotation

Genes annotated directly (1):
- pfas.S: enables, IEA

GO term: phosphoribosylformylglycinamidine synthase activity
Catalysis of the reaction: N(2)-formyl-N(1)-(5-phospho-D-ribosyl)glycinamide + L-glutamine + ATP + H2O = 2-(formamido)-N(1)-(5-phospho-D-ribosyl)acetamidine + L-glutamate + ADP + 2 H+ + phosphate.
Identifier: GO:0004642
Parent terms: is a carbon-nitrogen ligase activity, with glutamine as amido-N-donor
